developmental and epileptic encephalopathy 108
Xenopus laevis, Alliance of Genome Resources disease annotations

A developmental and epileptic encephalopathy characterized by onset of multiple types of seizures in the first 2 years of life that has material basis in heterozygous mutation in the MAST3 gene on chromosome 19p13.

Identifier: DOID:0070394
Synonyms: DEE108; early infantile epileptic encephalopathy 108
Parent terms: is a autosomal dominant disease; is a developmental and epileptic encephalopathy
Evidence codes: IEA electronic annotation

Associated genes (2):
- mast3.L (microtubule associated serine/threonine kinase 3 L homeolog): implicated via orthology, IEA based on MAST3 (Hsa)
- mast3.S (microtubule associated serine/threonine kinase 3 S homeolog): implicated via orthology, IEA based on MAST3 (Hsa)
